Organism: Macaca mulatta
Source: Gene Ontology annotations
Aspect: biological process
Evidence codes: IBA biological aspect of ancestor; IEA electronic annotation

Genes annotated directly (6):
- UCP1 (uncoupling protein 1): involved in, IBA; IEA
- UCP2 (uncoupling protein 2): involved in, IBA
- CLMB (calcimembrin): involved in, IBA; IEA
- UCP3 (uncoupling protein 3): involved in, IBA
- PM20D1 (peptidase M20 domain containing 1): involved in, IEA; IBA
- ADISSP (adipose secreted signaling protein): involved in, IBA

Genes annotated directly: involved in, IEA (5):
- HNRNPU (heterogeneous nuclear ribonucleoprotein U)
- ZBTB7B (zinc finger and BTB domain containing 7B)
- SORL1 (sortilin related receptor 1)
- SLC25A4 (solute carrier family 25 member 4)
- S100B (S100 calcium binding protein B)

Further genes annotated to more specific terms (4):
ALPL, APPL2, SCT, TRPV4

GO term: adaptive thermogenesis
The regulated production of heat in response to short term environmental changes, such as stress, diet or reduced temperature.
Identifier: GO:1990845
Parent terms: is a temperature homeostasis
Child terms with annotated genes: diet induced thermogenesis (5); futile creatine cycle (1)
